umbilical artery
Homo sapiens, Harmonizome dataset TISSUES Text-mining Tissue Protein Expression Evidence Scores

Either of a pair of arteries that arise from the hypogastric arteries of the mammalian fetus and pass through the umbilical cord to the placenta to which they carry the deoxygenated blood from the fetus. (BRENDA Tissue and Enzyme Source Ontology, BTO_0000841)

Set type: tissue
Association: protein-tissue associations from automated text-mining of biomedical literature
Measurement: association by text-mining

Genes (765):
NOTCH1 AOC2 FGR KNG1 SRPX2 PGF PAPPA AOC3 NPPA NOS3 PPIH FLNB CSH1 CSH2 LNPEP VWF SERPINH1 EDN1 TBXA2R INS AFP FLT1 RUNX1 KCNJ13 F3
GLS2 OR6B2 BTNL9 URI1 EMG1 SEPTIN2 ADM POMC TNNT2 REN F5 PTER IGF1 SAMD4A EDN2 GUCY2C NPR1 AMT EDN3 FN1 OR10K1 STOX1 ZNF146 HOXA13 UNC5B
IL6 IGFBP1 VEGFA LEP HEMGN ANG EDNRA NBAS LGALS1 ACE TESK1 ATP2B1 PTGDS HOXD13 PTGS1 HBA1 PDE4C F2 SAMD11 SARDH HBA2 MTHFR SLCO4A1 TNNI3 UBR5
FGF5 OR4F29 EMCN MYH11 SLCO1C1 RASGRP2 CDH5 TCOF1 PLEKHN1 SNRNP200 COL13A1 CCL16 DNPEP ALB AURKAIP1 TPH1 CRH SSPN SCG5 HLA-DPA1 CDS2 FAT1 FGFRL1 SEPTIN5 NOCT
ESAM PLAT PDE1B NTN4 SPRY1 CD34 TRAPPC9 FGF2 PTGIS SOCS3 ICAM1 F8 PTGER3 SPRY4 PXDN ACKR5 GAST MKKS PTGIR SERPINA6 HES4 CALCRL DNASE1L3 SOD2 FOSL2
DHPS ABL2 COMT ATG4C FGFR1 P2RX1 NDUFS2 LGALS13 CCNA2 CFAP74 TEF NPPB HES2 OR10R2 CCL23 POU2F1 MGAM KIF1B VCAM1 TBXAS1 ERAP1 C5AR1 TFPI SOCS2 SERPINC1
LDB1 KMT2B SPTB UBTF IKZF3 SEBOX HLA-DMA PZP CAVIN1 BRS3 S100B RNF112 SLC45A2 AVPR1A CAT SLCO1B1 THPO PFN1 MAOA IGLV2-14 BLVRA ITGA2B IL3 IGFBP3 CD38
LARS1 TNF AAAS PROM1 GCG EGLN3 TAGLN ACTB CST3 F7 MME GPX1 OLR1 IGLL5 PDE3B FLT3 EPHA7 NR3C2 ACTG2 ACTG1 ARSH BDKRB1 RBSN KITLG THBS1
HLA-C CSF2 CD4 CD33 CD19 NCAM1 CHRM3 CD83 CD7 EPO CMA1 SLC27A6 IL4 HIF1A PSMA7 GJA4 HOXD9 CCL3 HOXA9 NES IL5 FGF4 IL10 HLA-A CYP2C8
HBG2 TP53BP1 CD79A CXCL12 ABCG1 PRF1 HOXB4 NUP98 GPER1 IL2 TFRC TSPO CD86 THY1 CD80 GALC RHD SPTA1 ITGA5 ITGB3 CD5 CD40 FOXP3 NAGLU CD44
P2RY2 CD93 KDR RHCE ITGAM ANGPT1 IL1B ANGPTL5 G6PD HBE1 FTL FTH1 DLL1 GPC4 PRDX4 SRGN CR1 SELL CYP1B1 SOX2 GYPA KLRC1 IGF2 IL15 BDNF
CCR5 KLRD1 FUT4 PAX4 SCN2A KLRB1 MMP9 ITGAL CD69 JAK2 TF IL27RA FLT3LG TGFB1 LGALS14 IL2RG CRP CD27 ITGA4 TLR4 RBFOX3 CD40LG MMP2 TNFRSF1B B3GAT1
SERPINA7 TLR2 FCER1A NANOG EEIG1 CCR7 NGF CXCL8 IL7 MPL FCN2 DLK1 ZCCHC10 RMC1 RNASE2 IL7R WDR20 HLA-DQB3 GP1BA STRCP1 STRC CD36 EVPL SCARB2 IL13
ABO MCAM ALPL ANXA5 GSTM1 CXCR4 SCARB1 TIE1 APOB ALPG FER ALPP FXYD5 FUT6 CD58 CCR3 IFNA1 HBB COBL CD164 CYP1A2 PTH CSF3 GATA2 GATA3
NOG ELAVL3 EPOR HOXA10 SRC PF4 HPR GZMB DECR1 ADA HP GPX4 IL11 CTLA4 GPX5 ACE2 SHMT2 HLA-G SRY GHRL CACNA1H HAMP NCR1 PDE3A IL2RA
HLA-DRB4 FGF1 H1-3 CCR1 HLA-DRB1 ATP5MK CCR6 AKT1 FASLG LPA CP IGFBP2 IFNG NAAA KLRK1 COG2 TNFSF10 CD207 B2M IRX6 GSTT4 GSTT1 KIR3DL2 MS4A2 LAG3
CLC PKM NFE2 KLF1 RHEBL1 GPHRB TAL1 PDE4D CLEC11A HSP90AA1 FCGR1A IL6R CXCL10 TNFRSF18 BGLAP KLRC2 EXTL3 TLR9 TERT HLA-E HBZ SLC7A11 CD1C IL1A SELE
CXCR1 ANGPTL2 CD63 FZD5 TBX21 PKLR IRX3 ENO2 MCEMP1 IGKC KCNJ8 KIR3DL1 EPX MBL2 APOA1 TTR MIXL1 EPDR1 ARRDC1 SPG7 SELP CCL4 SULT1E1 FGF7 ADAT1
HBD ERMAP CASP3 HSPA1A CTDSPL2 PEG10 RPTOR TG RAG2 ICAM3 CCL17 PLAGL1 PGK1 MPO AKAP10 HLA-DQB1 STAT3 CD9 CYP17A1 RAG1 CALHM2 FCN1 ADCY2 SULT2A1 PEG3
TCN2 KLF4 PPBP HLA-DRB5 UTRN CD1A ORMDL2 LTF GNG10 HLA-B PRL TRAC LAIR1 PI16 TLR8 KIR2DL1 NDUFV1-DT IGHV4-39 TNFSF9 ACBD6 CCND3 IL3RA BCL2L1 WBP1L CXCR5
DNMT3B NFATC2 FCER2 NSG2 ANGPTL4 PDXK SHBG OSTC ITPR3 SNRPN ABCD4 CCL2 PRR16 JUN MET NOS2 STAT4 MKRN2 PROS1 HSD11B2 CD24 PTPRC TLR7 GSR JAG1
ORMDL1 IL9R GFAP CXCR2 ITPR1 CD47 MASP2 CDK4 RPS4Y1 SELPLG CYP1A1 KEL GATA4 CHD1L TLR5 TRIM13 PLG IL16 IGF2BP1 ABL1 CDK2 CXCR3 CD276 SLC8A1 GOT2
MIR146A PAX5 KRT18 NGFR NCOA1 TPSAB1 ETV6 CDKN2A DNTT CCND1 CCL4L1 FBXO44 CEACAM8 GAD2 BCL11A ADGRF1 BCR FOXG1 KIR2DL2 CD48 AGO3 TPSB2 TLR3 OSBPL5 GSTA1
GIMAP1 MIR184 CCL22 MRC1 SH2D1A CCL13 LAMP1 WEE1 TRH CCL5 RBP4 MT1B PAX2 UGT1A6 F9 ITGA2 EEF1A1P6 CFP PUM3 CD68 CBS TSPY10 TSPY3 ENHO SLC27A4
GPI TFCP2 HSF4 AHR SPP1 LRRC38 CSF3R MLLT3 CASP9 RUNX2 OSM NT5E BAX DCT DAPK2 BMI1 SLC52A2 WNT10B LTC4S RETN BMP4 IDO1 ABCB1 CD3G SGCE
ZFPM1 ADAT3 ABCG2 CSF2RA CCL20 TRIM37 CCL3L1 NNAT PON1 FUT7 TYMP MT1H ANGPTL3 CYGB AHRR EIF3A FZD1 RICTOR APOA2 CCL4L2 ZC3HC1 FOXJ2 TLR1 GSTA3 CD160
CCL19 ARHGAP45 GSTA4 GSTA2 SEM1 DPP4 MORC1 ORMDL3 MEIS1 IGHA2 PSMC6 SAA1 CDKN1A NR3C1 CABIN1 PRPF18 CD46 VSTM1 APOE PIGT INSM2 HPRT1 NAMPT LIN52 IDS
TSLP GALT H3-7 PDE5A TP53 ZPBP2 UGT1A1 H3-3A ANGPT2 H3-3B HLA-DRB3 CDC42BPA EEF1A1 GSTP1 ARHGEF16 BMP2 CALCA CSN1S1 GC GOT1 GBA1 GYPC KRT19 PDE4A ACAN
CES1 TIMP1 GSTT2 MTARC1 OAT HBQ1 SFTPC EBF1 TMEM176A UHMK1 ZMYM3 UROS MYO1G GSTT2B F2R TRIM8 HSD17B11 GGT1 ESD SOX9 CRHBP CLEC4C PTGER4 SPARC LILRA1
CASP8 ETV3 MBP BIRC7 HFE CRISPLD2 CCR8 CD177 SYK AS3MT RARRES2 LST1 IRF7 AADACL3 PODXL ICAM4 SALL4 BPI PRG4 FCGR2B CCL8 PELO JAKMIP1 IL1RN EPB42
CXCR6 JAK3 AIRE RELA MAP4 TNFRSF1A MIR145 GNL3 CXCL5 FUT9 IFNB1 NFAT5 PIM2 L3MBTL1 LINC00207
